# metallocarboxypeptidase activity

Organism: Dictyostelium discoideum
Source: Gene Ontology annotations
Aspect: molecular function
Evidence codes: IBA biological aspect of ancestor; IEA electronic annotation

Catalysis of the hydrolysis of a single C-terminal amino acid residue from a polypeptide chain by a mechanism in which water acts as a nucleophile, one or two metal ions hold the water molecule in place, and charged amino acid side chains are ligands for the metal ions.

Genes annotated directly (1):
- DDB_G0288963 (peptidase M14 family protein): enables, IEA; IBA

Identifier: GO:0004181
Parent terms: is a carboxypeptidase activity; is a metalloexopeptidase activity
